# purine nucleobase metabolic process

Organism: Gallus gallus
Source: Gene Ontology annotations
Aspect: biological process
Evidence codes: IBA biological aspect of ancestor; IEA electronic annotation

The chemical reactions and pathways involving purine nucleobases, one of the two classes of nitrogen-containing ring compounds found in DNA and RNA, which include adenine and guanine.

Genes annotated directly (3):
- ADK (adenosine kinase): involved in, IBA; IEA
- LOC112531842: involved in, IBA
- URAH (5-hydroxyisourate hydrolase): involved in, IEA; IBA

Further genes annotated to more specific terms (12):
LOC769866 APRT LOC101747367 GARTL PPAT ADA HPRT1 GART XDH GDA SHMT1 DPYD

Identifier: GO:0006144
Synonyms: purine base metabolic process; purine base metabolism
Parent terms: is a nucleobase metabolic process; is a purine-containing compound metabolic process
Child terms with annotated genes: purine nucleobase catabolic process (4); purine nucleobase biosynthetic process (8); adenine metabolic process (3); guanine metabolic process (3); hypoxanthine metabolic process (4); xanthine metabolic process (1)
